Set: CAMK2D
Species: Homo sapiens
Database: Harmonizome dataset KEA Substrates of Kinases
Description: calcium/calmodulin-dependent protein kinase II delta. The product of this gene belongs to the serine/threonine protein kinase family and to the Ca(2+)/calmodulin-dependent protein kinase subfamily. Calcium signaling is crucial for several aspects of plasticity at glutamatergic synapses. In mammalian cells, the enzyme is composed of four different chains: alpha, beta, gamma, and delta. The product of this gene is a delta chain. Alternative splicing results in multiple transcript variants encoding distinct isoforms. Distinct isoforms of this chain have different expression patterns.[provided by RefSeq, Nov 2008] (NCBI Entrez Gene Database, 817)
Link: http://www.ncbi.nlm.nih.gov/gene/817
Set type: kinase
Association: substrate-kinase associations from low-throughput or high-throughput phosphoproteomics data
Measurement: association by data aggregation

Genes (32):
- CREM (cAMP responsive element modulator)
- YWHAB (tyrosine 3-monooxygenase/tryptophan 5-monooxygenase activation protein beta)
- TPD52 (tumor protein D52)
- CEBPB (CCAAT enhancer binding protein beta)
- CREB1 (cAMP responsive element binding protein 1)
- DLG1 (discs large MAGUK scaffold protein 1)
- PEA15 (proliferation and apoptosis adaptor protein 15)
- FLNA (filamin A)
- PLCB3 (phospholipase C beta 3)
- HDAC4 (histone deacetylase 4)
- CFL2 (cofilin 2)
- SCN5A (sodium voltage-gated channel alpha subunit 5)
- TH (tyrosine hydroxylase)
- VPS72 (vacuolar protein sorting 72 homolog)
- CAMK2D (calcium/calmodulin dependent protein kinase II delta)
- KCNJ11 (potassium inwardly rectifying channel subfamily J member 11)
- RYR2 (ryanodine receptor 2)
- GRIA1 (glutamate ionotropic receptor AMPA type subunit 1)
- CEACAM1 (CEA cell adhesion molecule 1)
- KRT18 (keratin 18)
- PLA2G1B (phospholipase A2 group IB)
- CACNB2 (calcium voltage-gated channel auxiliary subunit beta 2)
- KCND2 (potassium voltage-gated channel subfamily D member 2)
- ANKRD28 (ankyrin repeat domain 28)
- GFAP (glial fibrillary acidic protein)
- ADCY3 (adenylate cyclase 3)
- QDPR (quinoid dihydropteridine reductase)
- PPP1R14A (protein phosphatase 1 regulatory inhibitor subunit 14A)
- VIM (vimentin)
- HSF1 (heat shock transcription factor 1)
- KRT8 (keratin 8)
- ATP2A2 (ATPase sarcoplasmic/endoplasmic reticulum Ca2+ transporting 2)
